Organism: Danio rerio
Source: Alliance of Genome Resources disease annotations
Evidence codes: IEA electronic annotation

Associated genes (5):
- h3f3c (H3 histone, family 3C): implicated via orthology, IEA based on H3-3B (Hsa)
- h3-3a (H3.3 histone A): implicated via orthology, IEA based on H3-3B (Hsa)
- h3f3d (H3 histone, family 3D): implicated via orthology, IEA based on H3-3B (Hsa)
- si:ch1073-429i10.3 (si:ch1073-429i10.3): implicated via orthology, IEA based on H3-3B (Hsa)
- h3f3b.1 (H3 histone, family 3B.1): implicated via orthology, IEA based on H3-3B (Hsa)

Disease: Bryant-Li-Bhoj neurodevelopmental syndrome 2
A Bryant-Li-Bhoj neurodevelopmental syndrome that is characterized predominantly by moderate to severe global developmental delay with impaired intellectual development, poor or absent speech, and delayed motor milestones nd that has material basis in heterozygous mutation in the H3F3B gene on chromosome 17q25.
Identifier: DOID:0051012
Synonyms: BRYLIB2
Parent terms: is a Bryant-Li-Bhoj neurodevelopmental syndrome
